GRAMD4
Homo sapiens, miEAA, NPInter mature

microRNAs (20):
- hsa-miR-32-3p
- hsa-miR-634
- hsa-miR-1255b-5p
- hsa-miR-92b-3p
- hsa-miR-455-3p
- hsa-miR-1289
- hsa-miR-545-3p
- hsa-miR-149-3p
- hsa-miR-665
- hsa-miR-25-3p
- hsa-miR-1226-3p
- hsa-miR-367-3p
- hsa-miR-1323
- hsa-miR-140-3p
- hsa-miR-363-3p
- hsa-miR-137-3p
- hsa-miR-1265
- hsa-miR-92a-1-5p
- hsa-miR-1255a
- hsa-miR-184
